positive regulation of small GTPase mediated signal transduction
Gallus gallus, Gene Ontology annotations

Any process that activates or increases the frequency, rate or extent of small GTPase mediated signal transduction.

Identifier: GO:0051057
Synonyms: positive regulation of small GTPase-mediated signal transduction; up regulation of small GTPase mediated signal transduction; up-regulation of small GTPase mediated signal transduction; upregulation of small GTPase mediated signal transduction
Parent terms: is a regulation of small GTPase mediated signal transduction; is a positive regulation of intracellular signal transduction
Regulates: positively regulates small GTPase-mediated signal transduction
Child terms with annotated genes: positive regulation of Rac protein signal transduction (8); positive regulation of Rho protein signal transduction (18); positive regulation of Ras protein signal transduction (11)
Aspect: biological process
Evidence codes: IEA electronic annotation; ISS sequence or structural similarity

Genes annotated directly (4):
- ITGAV (integrin subunit alpha V): involved in, IEA
- RELN (reelin): involved in, ISS
- TGM2 (transglutaminase 2): involved in, ISS
- SRC (SRC proto-oncogene, non-receptor tyrosine kinase): involved in, IEA

Further genes annotated to more specific terms (35):
IGF1, AKAP13, GPR55, DOK7, ROBO1, NOTCH2, NGF, NET1, ARHGEF10, PIK3CG, RASGRP1, APOA1, ABRA, FXR1, ERBB2, MMD2, RASGEF1A, FERMT2, LOC107051449, ADGRG1, ARHGEF3, PICALM, SHOC2, TNS3, NTRK1,
TEK, NOTCH1, SEMA4D, LRP4, RTN4R, MUSK, ARHGEF45, A0A3Q2TXK2, FGF10, LAMA1
